Gene set: Hypothalamic-Pituitary-Adrenal Axis in Acute Phase Response
Species: Homo sapiens
Database: Enrichr library Elsevier Pathway Collection
Set type: genes taking part in a curated pathway
Resource: http://www.transgene.ru/disease-pathways/

Genes (33):
- BRAF (B-Raf proto-oncogene, serine/threonine kinase)
- CREB1 (cAMP responsive element binding protein 1)
- CRH (corticotropin releasing hormone)
- CRHR1 (corticotropin releasing hormone receptor 1)
- CYP11A1 (cytochrome P450 family 11 subfamily A member 1)
- CYP11B1 (cytochrome P450 family 11 subfamily B member 1)
- CYP11B2 (cytochrome P450 family 11 subfamily B member 2)
- CYP21A2 (cytochrome P450 family 21 subfamily A member 2)
- DUSP1 (dual specificity phosphatase 1)
- FOS (Fos proto-oncogene, AP-1 transcription factor subunit)
- GNAS (GNAS complex locus)
- HSD3B2 (hydroxy-delta-5-steroid dehydrogenase, 3 beta- and steroid delta-isomerase 2)
- ICAM1 (intercellular adhesion molecule 1)
- IL1A (interleukin 1 alpha)
- IL1B (interleukin 1 beta)
- IL2 (interleukin 2)
- IL6 (interleukin 6)
- MAP2K2 (mitogen-activated protein kinase kinase 2)
- MAPK1 (mitogen-activated protein kinase 1)
- MAPK3 (mitogen-activated protein kinase 3)
- MC2R (melanocortin 2 receptor)
- MRAP (melanocortin 2 receptor accessory protein)
- MRAP2 (melanocortin 2 receptor accessory protein 2)
- NR3C1 (nuclear receptor subfamily 3 group C member 1)
- PCSK1 (proprotein convertase subtilisin/kexin type 1)
- POMC (proopiomelanocortin)
- PTGS2 (prostaglandin-endoperoxide synthase 2)
- RAP1A (RAP1A, member of RAS oncogene family)
- RAPGEF3 (Rap guanine nucleotide exchange factor 3)
- RAPGEF4 (Rap guanine nucleotide exchange factor 4)
- SELE (selectin E)
- TNF (tumor necrosis factor)
- TSC22D3 (TSC22 domain family member 3)
